Organism: Homo sapiens
Source: Harmonizome dataset DisGeNET Gene-Disease Associations
Set type: disease
Association: gene-disease associations curated from genetic association studies
Measurement: genetic association by data aggregation from genome-wide association and other genetic association studies

Genes (14):
- BAG3 (BAG cochaperone 3)
- BDNF (brain derived neurotrophic factor)
- COMT (catechol-O-methyltransferase)
- DRD1 (dopamine receptor D1)
- DRD2 (dopamine receptor D2)
- DRD4 (dopamine receptor D4)
- GSK3B (glycogen synthase kinase 3 beta)
- MB (myoglobin)
- MLKL (mixed lineage kinase domain like pseudokinase)
- MYC (MYC proto-oncogene, bHLH transcription factor)
- RIPK3 (receptor interacting serine/threonine kinase 3)
- SLC6A4 (solute carrier family 6 member 4)
- TAAR1 (trace amine associated receptor 1)
- TAT (tyrosine aminotransferase)

Gene list: Methamphetamine Abuse
disease cluster belonging to disease group chemdependency (Genetic Association Database)
Link: https://www.disgenet.org/browser/0/1/0/C1456624
